Organism: Caenorhabditis elegans
Source: WormBase phenotype annotations

Genes whose perturbation gives this phenotype (24):
- 21ur-15611 (ncRNA): (allele) WBPaper00035194
- 21ur-8828 (ncRNA): (allele) WBPaper00035194
- bah-1 (Glycosyltransferase family 92 protein): (allele) WBPaper00029153
- bah-2 (Glycosyltransferase family 92 protein): (allele) WBPaper00029153
- bus-1 (Acyltransferase): (allele) WBPaper00026735
- bus-10 (uncharacterized protein): (allele) WBPaper00026735
- bus-12 (uncharacterized protein): (allele) WBPaper00029153
- bus-16: (allele) WBPaper00026735
- bus-17 (Hexosyltransferase): (allele) WBPaper00026735; (allele) WBPaper00029153
- bus-18 (Lysophosphatidylinositol acyltransferase 10): (allele) WBPaper00026735
- bus-2 (Hexosyltransferase): (allele) WBPaper00026735
- bus-4 (N-acetylgalactosaminide beta-1,3-galactosyltransferase): (allele) WBPaper00026735; (allele) WBPaper00029153
- bus-5 (dTDP-D-glucose 4,6-dehydratase): (allele) WBPaper00026735
- bus-8B (Alpha-1,3/1,6-mannosyltransferase ALG2): (allele) WBPaper00026735
- dapk-1 (Death-associated protein kinase dapk-1;non-specific serine/threonine protein kinase): (allele) WBPaper00033131
- gcp-2.2 (N-acetylated-alpha-linked acidic dipeptidase 2): (allele) WBPaper00066339
- glf-1 (Amine oxidase domain-containing protein): (allele) WBPaper00035194
- pst-1 (Adenosine 3'-phospho 5'-phosphosulfate transporter 1): (allele) WBPaper00036358
- ptr-15 (SSD domain-containing protein): (allele) WBPaper00026735
- sin-3 (Paired amphipathic helix protein sin-3): (allele) WBPaper00055902
- sma-6 (Serine/threonine-protein kinase receptor sma-6): (allele) WBPaper00034730
- srf-10: (allele) WBPaper00026735
- srf-3 (UDP-galactose/UDP-N-acetylglucosamine transporter srf-3): (allele) WBPaper00026735; (allele) WBPaper00029153
- T14B4.19 (Tantalus domain-containing protein): (allele) WBPaper00055059

Phenotype: cuticle fragile
The strength of the cuticle is less robust than that observed for control animals. In C. elegans the strength of the cuticle is often assayed by it's ability to protect the animal from exposure to bleach or other compounds.
Identifier: WBPhenotype:0001212
Parent terms: is a cuticle integrity decreased
